Gene set: porphyrin-containing compound metabolic process
Species: Homo sapiens
Database: Harmonizome dataset GO Biological Process Annotations 2025
Description: The chemical reactions and pathways involving any member of a large group of derivatives or analogs of porphyrin. Porphyrins consists of a ring of four pyrrole nuclei linked each to the next at their alpha positions through a methine group. (Gene Ontology, GO_0006778)
Link: http://amigo.geneontology.org/amigo/term/GO:0006778
Set type: biological process
Association: gene-biological process associations from curated gene annotations
Measurement: association by literature curation

Genes (8):
FECH, PPOX, RSAD1, UROD, BDH2, ABCB6, HPX, SLC46A1
